Organism: Mus musculus
Source: miEAA, miRWalk GO mature

microRNAs (1):
- mmu-miR-124-3p

microRNA set: GO0033280 response to vitamin d
